mmu-miR-6239
Mus musculus, DIANA-TarBase v9

Targets supported by HITS-CLIP (1):
- Chd7 (chromodomain helicase DNA binding protein 7)
